Gd3+
Homo sapiens, Harmonizome dataset Guide to Pharmacology Chemical Ligands of Receptors

Link: http://www.guidetopharmacology.org/GRAC/LigandDisplayForward?ligandId=2426
Set type: ligand (chemical)
Association: receptor-ligand (chemical) associations by expert curation
Measurement: association by literature curation

Genes (12):
TRPA1, PKD2, TRPC5, NALCN, ASIC3, TRPV4, TRPM3, TRPC6, PKD2L1, TRPC1, TRPC3, MCOLN3
